Organism: Homo sapiens
Source: Gene Ontology annotations
Aspect: biological process
Evidence codes: IEA electronic annotation

Genes annotated directly (1):
- DERA (deoxyribose-phosphate aldolase): involved in, IEA

Further genes annotated to more specific terms (33):
UNG, NUDT15, TDG, UPP2, TYMP, NT5M, UPP1, NTHL1, DPYS, CDA, NT5C3A, DCTPP1, Q6ZN92, SMUG1, NT5C2, SAMHD1, NT5C1A, DNPH1, XDH, NEIL2, DUT, PNP, ITPA, NT5C, MBD4,
UPB1, NUDT16, DPYD, GDA, ADA, OGG1, NUDT18, NEIL1

GO term: deoxyribose phosphate catabolic process
The chemical reactions and pathways resulting in the breakdown of deoxyribose phosphate, the phosphorylated sugar 2-deoxy-erythro-pentose.
Identifier: GO:0046386
Synonyms: deoxyribose phosphate breakdown; deoxyribose phosphate catabolism; deoxyribose phosphate degradation
Parent terms: is a organophosphate catabolic process; is a carbohydrate derivative catabolic process
Child terms with annotated genes: purine deoxyribonucleotide catabolic process (13); deoxyribonucleoside triphosphate catabolic process (7); pyrimidine deoxyribonucleotide catabolic process (21)
